HATs acetylate histones
Homo sapiens, Harmonizome dataset Reactome Pathways 2014

Link: http://www.reactome.org/PathwayBrowser/#/R-HSA-3214847
Set type: pathway

Genes (105):
- ACTB (actin beta)
- ACTL6A (actin like 6A)
- ATF2 (activating transcription factor 2)
- ATXN7 (ataxin 7)
- ATXN7L3 (ataxin 7 like 3)
- BRD1 (bromodomain containing 1)
- BRD8 (bromodomain containing 8)
- BRPF1 (bromodomain and PHD finger containing 1)
- BRPF3 (bromodomain and PHD finger containing 3)
- CLOCK (clock circadian regulator)
- CREBBP (CREB binding lysine acetyltransferase)
- DMAP1 (DNA methyltransferase 1 associated protein 1)
- DR1 (down-regulator of transcription 1)
- ELP1 (elongator acetyltransferase complex subunit 1)
- ELP2 (elongator acetyltransferase complex subunit 2)
- ELP3 (elongator acetyltransferase complex subunit 3)
- ELP4 (elongator acetyltransferase complex subunit 4)
- ELP5 (elongator acetyltransferase complex subunit 5)
- ELP6 (elongator acetyltransferase complex subunit 6)
- ENY2 (ENY2 transcription and export complex 2 subunit)
- EP300 (EP300 lysine acetyltransferase)
- EP400 (E1A binding protein p400)
- EPC1 (enhancer of polycomb 1)
- H2AC1 (H2A clustered histone 1)
- H2AC11 (H2A clustered histone 11)
- H2AC12 (H2A clustered histone 12)
- H2AC14 (H2A clustered histone 14)
- H2AC18 (H2A clustered histone 18)
- H2AC20 (H2A clustered histone 20)
- H2AC21 (H2A clustered histone 21)
- H2AC25 (H2A clustered histone 25)
- H2AC4 (H2A clustered histone 4)
- H2AC6 (H2A clustered histone 6)
- H2AC7 (H2A clustered histone 7)
- H2BC1 (H2B clustered histone 1)
- H2BC11 (H2B clustered histone 11)
- H2BC12 (H2B clustered histone 12)
- H2BC13 (H2B clustered histone 13)
- H2BC14 (H2B clustered histone 14)
- H2BC15 (H2B clustered histone 15)
- H2BC17 (H2B clustered histone 17)
- H2BC18 (H2B clustered histone 18)
- H2BC21 (H2B clustered histone 21)
- H2BC26 (H2B clustered histone 26)
- H2BC3 (H2B clustered histone 3)
- H2BC4 (H2B clustered histone 4)
- H2BC5 (H2B clustered histone 5)
- H2BC9 (H2B clustered histone 9)
- H3C1 (H3 clustered histone 1)
- H3C15 (H3 clustered histone 15)
- H4C1 (H4 clustered histone 1)
- HAT1 (histone acetyltransferase 1)
- HCFC1 (host cell factor C1)
- ING3 (inhibitor of growth family member 3)
- ING4 (inhibitor of growth family member 4)
- ING5 (inhibitor of growth family member 5)
- JADE1 (jade family PHD finger 1)
- JADE2 (jade family PHD finger 2)
- JADE3 (jade family PHD finger 3)
- KANSL1 (KAT8 regulatory NSL complex subunit 1)
- KANSL2 (KAT8 regulatory NSL complex subunit 2)
- KANSL3 (KAT8 regulatory NSL complex subunit 3)
- KAT14 (lysine acetyltransferase 14)
- KAT2A (lysine acetyltransferase 2A)
- KAT2B (lysine acetyltransferase 2B)
- KAT5 (lysine acetyltransferase 5)
- KAT6A (lysine acetyltransferase 6A)
- KAT6B (lysine acetyltransferase 6B)
- KAT7 (lysine acetyltransferase 7)
- KAT8 (lysine acetyltransferase 8)
- MBIP (MAP3K12 binding inhibitory protein 1)
- MCRS1 (microspherule protein 1)
- MEAF6 (MYST/Esa1 associated factor 6)
- MORF4L1 (mortality factor 4 like 1)
- MORF4L2 (mortality factor 4 like 2)
- MRGBP (MRG domain binding protein)
- MSL1 (MSL complex subunit 1)
- MSL2 (MSL complex subunit 2)
- MSL3 (MSL complex subunit 3)
- OGT (O-linked N-acetylglucosamine (GlcNAc) transferase)
- PHF20 (PHD finger protein 20)
- RBBP7 (RB binding protein 7, chromatin remodeling factor)
- RUVBL1 (RuvB like AAA ATPase 1)
- RUVBL2 (RuvB like AAA ATPase 2)
- SAP130 (Sin3A associated protein 130)
- SGF29 (SAGA complex associated factor 29)
- SUPT20H (SPT20 homolog, SAGA complex component)
- SUPT3H (SPT3 homolog, SAGA and STAGA complex component)
- SUPT7L (SPT7 like, STAGA complex subunit gamma)
- TADA1 (transcriptional adaptor 1)
- TADA2A (transcriptional adaptor 2A)
- TADA2B (transcriptional adaptor 2B)
- TADA3 (transcriptional adaptor 3)
- TAF10 (TATA-box binding protein associated factor 10)
- TAF12 (TATA-box binding protein associated factor 12)
- TAF5L (TATA-box binding protein associated factor 5 like)
- TAF6L (TATA-box binding protein associated factor 6 like)
- TAF9 (TATA-box binding protein associated factor 9)
- TRRAP (transformation/transcription domain associated protein)
- USP22 (ubiquitin specific peptidase 22)
- VPS72 (vacuolar protein sorting 72 homolog)
- WDR5 (WD repeat domain 5)
- YEATS2 (YEATS domain containing 2)
- YEATS4 (YEATS domain containing 4)
- ZZZ3 (zinc finger ZZ-type containing 3)
